GOBP_NEGATIVE_REGULATION_OF_AMYLOID_PRECURSOR_PROTEIN_CATABOLIC_PROCESS
Mus musculus, MSigDB 2026.2.Mm, GO biological process

negative regulation of amyloid precursor protein catabolic process

Exact source: GO:1902992

Members (25):
- Prnp (prion protein)
- App (amyloid beta precursor protein)
- Hap1 (huntingtin-associated protein 1)
- Abca7 (ATP-binding cassette, sub-family A member 7)
- Olfm1 (olfactomedin 1)
- Pin1rt1 (peptidyl-prolyl cis/trans isomerase, NIMA-interacting 1, retrogene 1)
- Clu (clusterin)
- Bin1 (bridging integrator 1)
- Igf1 (insulin-like growth factor 1)
- Gga3 (golgi associated, gamma adaptin ear containing, ARF binding protein 3)
- Flot2 (flotillin 2)
- Rock1 (Rho-associated coiled-coil containing protein kinase 1)
- Adam10 (a disintegrin and metallopeptidase domain 10)
- Ntrk2 (neurotrophic tyrosine kinase, receptor, type 2)
- Gdpd5 (glycerophosphodiester phosphodiesterase domain containing 5)
- Rtn2 (reticulon 2 (Z-band associated protein))
- Sorl1 (sortilin-related receptor, LDLR class A repeats-containing)
- Rtn4 (reticulon 4)
- Rtn1 (reticulon 1)
- Rps23rg1 (ribosomal protein S23, retrogene 1)
- Apoe (apolipoprotein E)
- Chrna7 (cholinergic receptor, nicotinic, alpha polypeptide 7)
- Spon1 (spondin 1, (f-spondin) extracellular matrix protein)
- Pin1 (peptidyl-prolyl cis/trans isomerase, NIMA-interacting 1)
- Rtn3 (reticulon 3)
